GTP cyclohydrolase I activity
Danio rerio, Gene Ontology annotations

Catalysis of the reaction: GTP + H2O = 7,8-dihydroneopterin 3'-triphosphate + formate + H+.

Identifier: GO:0003934
Parent terms: is a GTP cyclohydrolase activity
Aspect: molecular function
Evidence codes: IBA biological aspect of ancestor; IEA electronic annotation

Genes annotated directly (1):
- gch1 (GTP cyclohydrolase 1): enables, IEA; IBA
